abnormal renal water reabsorption
Rattus norvegicus, Rat Genome Database, Mammalian Phenotype annotations

any anomaly in the process by which water is passively transported out of the renal tubules back into the bloodstream

Identifier: MP:0010108
Synonyms: abnormal kidney water reabsorption; abnormal nephron water absorption; abnormal renal water absorption
Parent terms: is a abnormal fluid regulation; is a abnormal renal reabsorption; is a abnormal renal water transport

Genes whose perturbation gives this phenotype (1):
- Ugt1a1 (UDP glucuronosyltransferase family 1 member A1): PMID:1127102
